Organism: Mus musculus
Source: Rat Genome Database disease ontology annotations
Evidence codes: IAGP association of genotype and phenotype; ISO sequence orthology

Genes annotated directly (2):
- Gnrhr (gonadotropin releasing hormone receptor): ISO from ClinVar PMID:11397871
- Gnrh1 (gonadotropin releasing hormone 1): IAGP from MouseDO; ISO from CTD; ISO from OMIM; 4 more

Disease: hypogonadotropic hypogonadism 12 with or without anosmia
A hypogonadotropic hypogonadism that has material basis in homozygous mutation in the GNRH1 gene on chromosome 8p21.
Identifier: DOID:0090072
Synonyms: familial hypogonadotrophic eunuchoidism; familial idiopathic gonadotropin deficiency; familial idiopathic gonadotrpin deficiency; FIGD; HH12; ISOLATED GNRH DEFICIENCY
Parent terms: is a autosomal recessive disease; is a hypogonadotropic hypogonadism; is a eunuchism
